Organism: Homo sapiens
Source: Harmonizome dataset GO Molecular Function Annotations 2025
Set type: molecular function
Association: gene-molecular function associations from curated gene annotations
Measurement: association by literature curation

Genes (23):
- GABBR1 (gamma-aminobutyric acid type B receptor subunit 1)
- GABRE (gamma-aminobutyric acid type A receptor subunit epsilon)
- GABRA3 (gamma-aminobutyric acid type A receptor subunit alpha3)
- GRID1 (glutamate ionotropic receptor delta type subunit 1)
- GABBR2 (gamma-aminobutyric acid type B receptor subunit 2)
- GABRB2 (gamma-aminobutyric acid type A receptor subunit beta2)
- GABRA4 (gamma-aminobutyric acid type A receptor subunit alpha4)
- GABRP (gamma-aminobutyric acid type A receptor subunit pi)
- GABRA6 (gamma-aminobutyric acid type A receptor subunit alpha6)
- GABRQ (gamma-aminobutyric acid type A receptor subunit theta)
- GABRR1 (gamma-aminobutyric acid type A receptor subunit rho1)
- GABRA1 (gamma-aminobutyric acid type A receptor subunit alpha1)
- GABRG3 (gamma-aminobutyric acid type A receptor subunit gamma3)
- GABRG2 (gamma-aminobutyric acid type A receptor subunit gamma2)
- GABRR3 (gamma-aminobutyric acid type A receptor subunit rho3)
- GABRR2 (gamma-aminobutyric acid type A receptor subunit rho2)
- GABRD (gamma-aminobutyric acid type A receptor subunit delta)
- GPR156 (G protein-coupled receptor 156)
- GABRA5 (gamma-aminobutyric acid type A receptor subunit alpha5)
- GABRB1 (gamma-aminobutyric acid type A receptor subunit beta1)
- GABRG1 (gamma-aminobutyric acid type A receptor subunit gamma1)
- GABRA2 (gamma-aminobutyric acid type A receptor subunit alpha2)
- GABRB3 (gamma-aminobutyric acid type A receptor subunit beta3)

Gene list: GABA receptor activity
Combining with gamma-aminobutyric acid (GABA), and transmitting the signal from one side of the membrane to the other to initiate a change in cell activity. (GABA, 4-aminobutyrate) is an amino acid which acts as a neurotransmitter in some organisms. (Gene Ontology, GO_0016917)
Link: http://amigo.geneontology.org/amigo/term/GO:0016917
